9+2 motile cilium
Xenopus laevis, Gene Ontology annotations

A motile cilium where the axoneme has a ring of nine outer microtubule doublets plus two central microtubules (and is therefore called a 9+2 axoneme).

Identifier: GO:0097729
Synonyms: motile 9+2 cilium
Parent terms: is a motile cilium
Child terms with annotated genes: sperm flagellum (12)
Aspect: cellular component
Evidence codes: IDA direct assay; IEA electronic annotation; ISS sequence or structural similarity

Genes annotated directly (2):
- spef1.S (sperm flagellar 1 S homeolog): located in, ISS
- camsap3.L (calmodulin regulated spectrin associated protein family member 3 L homeolog): is active in, IDA PMID:32482850; IDA (part of epidermis) PMID:32482850

Genes annotated directly: located in, IEA (6):
- ak8.L (adenylate kinase 8 L homeolog)
- cep164.L (centrosomal protein 164kDa L homeolog)
- cep164.S (centrosomal protein 164kDa S homeolog)
- dnah11.L (dynein axonemal heavy chain 11 L homeolog)
- dnah5.L (dynein axonemal heavy chain 5 L homeolog)
- dnah9.S (dynein, axonemal, heavy chain 9 S homeolog)

Further genes annotated to more specific terms (12):
ccdc172.L, cibar1.L, cibar1.S, clxn.S, dnah1.L, dnah12.L, dnajb13.S, dnali1.S, ift88.S, odf2.L, spag6.L, ttc29.L
